Gene list: Megacolon
Species: Homo sapiens
Database: Harmonizome dataset DISEASES Text-mining Gene-Disease Association Evidence Scores 2025
Description: A colonic disease that is characterized by an abnormal dilation of the colon. (Human Disease Ontology, DOID_11372)
Set type: disease
Association: gene-disease associations from automated text-mining of biomedical literature
Measurement: association by text-mining

Genes (569):
EDNRB, RET, EDN3, PHOX2B, SOX10, GDNF, GFRA1, NRTN, PSPN, ZEB2, CALB2, PAX3, ECE1, KIFBP, ARTN, ACHE, GFRA2, SEMA3D, ELAVL3, ATP12A, GFRA4, ATP4A, VIP, NTRK1, MITF,
UCHL1, SEMA3C, L1CAM, KIF26A, KIT, FOXD3, TAC1, ALB, DENND3, TLX2, SRY, PROKR1, HOXB5, GFRA3, TBATA, NRG3, ZNF609, SOX8, TNF, NOS1, CRP, DBH, SEMA3A, ACTG2, NCLN,
ASCL1, FAM162B, NRG1, SNAI2, SHH, BACE2, PHOX2A, NTF3, CHAT, S100B, RASGEF1A, NTRK3, HAND2, SOX9, ELAVL4, DSCAM, IL1B, MBTPS2, EDN2, IL6, CDH17, PROK1, BMP4, PIGV, TCOF1,
IFNG, IL10, ENO2, AEBP2, EDN1, KITLG, NES, MLN, PROKR2, CD4, FABP7, GAPDH, AKT1, EDNRA, CTNNAL1, TH, MSX1, PIGO, TGFB1, ECE2, UBR4, FN1, SOX2, SYP, ZIC1,
NOG, TYR, DCT, CDC42, GFAP, SST, CD8A, ELP1, PTCH1, IHH, SHC1, NGFR, GLI3, QTMAN, ACTB, NPY, CCK, NGF, EGF, TFAP2A, HOXA4, NKX2-1, IL17A, AKT3, CCDC66,
EGR2, SEMA3B, TUBB3, WNT1, BMP2, DOK6, PXDN, PXDNL, NRSN1, BDNF, BBS10, TLR4, PIK3CG, NOD2, ERBB3, PDGFRA, PIK3CB, MECP2, PIK3CA, PAX6, PIK3CD, CELSR3, CHD7, VAMP5, PLP1,
CTNNB1, MUC2, GATA2, BBS1, SLC18A3, FGF8, TPI1, NLGN1, DPF3, GLI1, NCAM1, GAP43, IL22, STMN2, PHACTR4, RARB, EGFR, GLI2, COL6A2, FOXF1, MAF, BBS12, ALDH1A2, LTF, ALK,
GRB2, BBS7, TP53, CXCL8, MYCN, TLR2, FGF4, LRSAM1, CALB1, NTRK2, RHOA, SLIT2, NRXN1, MEN1, TACR1, MYC, ADAMTS17, NOSIP, FGF2, FGF10, TYRP1, GJA1, KCNN3, GCG, NF1,
ARVCF, BTBD8, MEIS3, IL4, MYH14, INS, BBS4, BBS5, FGF7, GAL, LMLN, WNT3A, MYH11, PTCH2, FGF17, FAT3, CDH1, IL2, OCLN, PAX7, ARNT2, GJB2, ANO1, SLIT3, FZD3,
SOX3, APP, FGF9, FGF3, KIF5B, DLX5, SEMA3F, FGF20, LGR5, DNMT3B, FGF18, IL18, ARHGEF3, NRG2, PTEN, SEMA6A, TJP1, FGF22, IL1A, CHGA, BBS2, TLR5, FGF16, JUN, FOXP3,
FGF6, NEUROG2, LMOD1, FGF5, KIF1C, SOX17, TTC8, GJB1, GPT, ARHGAP15, MAPK3, LSR, HTR3A, KIF7, SRC, GAST, TTC7A, NXPH2, STAT3, CCDC6, RNASE2, ACE, SIM2, ROBO1, NPAS4,
TWIST1, CFTR, CASP3, CDH19, HOXB3, NR2F1, SOX6, NUP98, BCL2, PROK2, NCOA4, GABRG2, COL6A1, LMO1, POU3F1, RGS6, TPH1, NECTIN3, NTS, MNX1, KLF4, MYD88, CTLA4, ERBB2, SUFU,
PLAG1, ACTL6B, KIF1B, FLNA, CAVIN2, BEST4, SLC35F5, BBS9, POMC, SDHC, PGAP2, MLNR, ZEB1, MKS1, TMEM67, ISL1, MYO1H, CLDN1, PCDHA9, FGFR1, TBL1X, CARTPT, SOX5, POU3F2, EYA1,
BACE1, WNT5A, NLRP6, FZD9, ZIC2, GBX2, MYO5B, MTOR, FOS, TPH2, CDH2, RELN, ERBB4, DVL1, PTH, SNAP25, CEACAM5, HSD17B12, IRF6, ITIH5, TSGA13, GFRAL, CYP51A1, CEP290, C17orf107,
MYO5C, MBD5, SNCA, SDHB, OLIG2, NEUROG1, SNAI1, CD34, MYLK, SLC6A20, NRXN2, RABGGTB, HOXA13, NFKB1, FRS2, PYY, FZD4, MC1R, FFAR2, SGO1, CCL2, RBM24, SOX4, IL13, CDKN1B,
SMIM18, CXCL1, TFF3, TLX3, NANOG, BMP5, MPZL1, DLL1, PAX2, DYRK1A, TMEM216, SMAD9, GATA3, SIX1, FGFR2, PITX2, HCN3, CSPG4, TFAP2C, DLX2, PIK3C3, BBIP1, IL36R, TBX1, TBX2,
CALCB, BRAF, ZIC3, NOD1, ZSCAN5B, FOXG1, IL5, NPHP1, ENO3, CDX2, PTPRC, POU4F1, SLC6A4, GHRL, ZNF530, NID1, OCA2, TRPV1, LHX2, CTCF, FOXF2, TRPA1, H3C12, SALL1, NEUROG3,
GRP, DNMT1, BCHE, SPECC1L, RSPO1, FABP2, OTX2, RAG2, POU5F1, GATA4, DCHS1, ITGB1, LEF1, IGF1, HOXB2, MRPS18B, DVL3, H3-3B, LAMA5, F2, NMU, GLB1, SOX14, H3-4, NLGN2,
CHM, FGF13, CSF3, OLIG1, CDKN2A, MSX2, PIGA, SLC17A6, H3-5, H3C13, GSK3B, ITGAX, CASR, SOX1, FZD1, MADCAM1, ACCSL, MYOCD, SLC26A3, POTEF, PTPN11, GLYCTK, NKX2-5, ASIP, CDH7,
LRRC18, SMTN, P2RY2, HRAS, ADCY10, MYO5A, ITGAM, SHMT2, FOXA2, NTN1, TRIM8, GJB6, FZD2, CLCN2, FFAR3, KIF3A, NTN3, CD274, HECW2, ATG16L1, CCDC28B, SCN10A, BARX1, CHRD, CASP1,
SPDEF, RPGRIP1L, HNF4A, CXCL12, HTR4, MPO, MPP2, SIX5, CREBBP, NPR3, LIF, WNT4, LRBA, NISCH, SEMA3E, COMT, PECR, SOX13, SOX11, SLC45A2, EZH2, KRT76, TFAP2B, MEF2C, B3GAT1,
LBX1, KDR, ODF2, ADCYAP1, PLA2G10, INMT, TUBA1A, MYH13, CCND1, CALR, MEIS1, AXIN2, SCN11A, PRKACA, BARD1, FOXA1, RUFY2, NLGN3, ATOH1, VCL, ARL6IP1, TBX3, PLAGL2, CALM3, PRKACB,
CSF1, ALKAL2, PRKACG, GUCY2C, PTGS2, CSF2, ETS1, ERVW-1, REG3G, OFD1, ITPKC, HMOX2, SATB1, CALCA, CXCR4, HNF1B, SIX3, AUTS2, KCNG3
